Transcription factor: FOXO6 (forkhead box O6)
Species: Homo sapiens
Database: ChEA3, GTEx co-expression library
Content: the 300 genes whose expression follows the factor's most closely across GTEx samples

Co-expressed genes (300):
PHF21B, NNAT, PCSK1N, IGSF1, LHX3, HTATSF1, ZNF10, EOLA1-DT, POMC, PRL, BAIAP3, ARHGAP36, SIX6, PLD3, TMEM8B, COL22A1, LINC01201, ASIC4, VWA7, POU1F1, TRO, GNB3, LINC01586, CHST8, ARMCX2,
EMC10, IFT27, CUTA, RING1, MYO15A, COG7, P4HTM, MIB2, MIR7-3HG, LINC00665, TENM4, ZNF667, SCG5, ZSCAN1, SYNGAP1, ZSCAN18, TP53BP1, MAGED2, ZNF135, GPR50-AS1, ARFGAP1, GNAS, P3H3, CFAP91, NEUROD4,
PHC1, TBX19, RIMBP2, SMPD4, EOLA2-DT, NLRP1, PTOV1, ATP6V0E2-AS1, MAGEF1, PRPF40B, TCTN1, PROP1, TUB, ZFR2, IFT172, TTC8, OR10G3, KSR2, NTN5, SGSM2, CEP126, INSM1, B9D1, OTOS, PBXIP1,
ZNF580, ZNF76, CCDC30, RADX, NAALAD2, GH1, ILF3-DT, BBS5, CELF6, HFM1, BBS1, CDRT4, RAB36, BBS4, DRD2, TTC3, RIC3, SAMD11, WDR6, DTX3, RIIAD1, C14orf39, SLC25A27, ANKS3, LHB,
TMEM61, RHBDD2, TMEM179, VWDE, DZIP3, FBXO16, ZNF667-AS1, TCTN2, CPSF7, CCDC24, COL11A2, COL9A2, NSG1, THAP7, L3MBTL1, PAXBP1-AS1, TGFBR3L, MAGED1, ARMCX4, CHLSN, LINC00632, MAP6, DRC4, PTPRN, NCOR2,
TRHR, SCG2, ZMAT1, NUMBL, NENF, MELTF-AS1, MEAF6, RTBDN, IRS4, RTL5, FAM163A, MAMDC2-AS1, CUL7, LMX1A, ZNF540, RHPN1, GPR50, CGA, SSBP4, WFS1, MPPED2, PLXNA3, USP11, STK33, FSIP2-AS1,
RAX2, ZNF780B, MDK, CELF3, DPH1, GAGE10, REC8, RXRG, TRPC3, MIAT, GHSR, PHF1, GPR61, CHGB, PTPN23, BBS9, TSPYL2, CDK20, CNGA3, NAT16, USP20, CPEB1-AS1, ARL1, TCEAL2, RTEL1,
BPIFB3, LRFN3, HSF4, GOLGA2, PPP1R37, MZF1, SLC25A14, PLEKHG4B, TSHB, GHRHR, LRP2BP, RAB3B, CHD5, GCK, DYNC2LI1, INTU, NME3, CETN2, EYA1, C21orf58, AAAS, DMRTC1B, HSDL1, LINC01257, LTBP3,
ARHGAP33, GPR173, ZP1, HDAC6, GPRASP1, TMED4, TMEM198, GJB7, PACRG, AVPR1B, DNAJC3-DT, ZNF512B, LINC00269, AHI1, SLC26A11, AGO3, TTC14, TTC4, SLC22A17, ZNF517, PARP6, SLC4A8, ZRANB2, POMGNT1, MBD6,
ZNF483, LDOC1, ATN1, FANCL, ZBED8, IFT46, LRRC37A3, TSC2, BLTP1, EFHC1, SH2B1, MTCH1, NPHP4, CALY, CRMP1, FAM227A, B3GNT9, FKBP2, DICER1-AS1, SCAF1, SNHG19, MIR503HG, LINC01266, EXOC7, BEND5,
ALK, NRAS, TMEM129, THUMPD3-AS1, CBARP, FOXL2, SMARCD3, BEX2, IFT140, BEX3, CFAP95, ZNF793, CCDC191, TRAPPC9, PCDHB5, GSTM2, LINC02021, AMPD2, CACNA1H, HES6, MSI2, CFAP36, IFT81, IFT43, ZNF248,
NPHP1, FAM86B1, DZANK1, MORF4L2, TMEM130, MEG3, PAK3, PRLHR, LINC00683, EPCIP, RNF139-DT, NUP50, LINC01776, UNC79, TRIM45, CRELD1, RAI1, GPRASP2, NEURL4, XRCC1, CFAP410, MYEF2, FBXL2, VWA5B1, INTS3
